# C7orf30

Organism: Homo sapiens
Source: Enrichr library BioPlex 2017
Set type: proteins that physically interact with the named protein or belong to its complex
Resource: http://bioplex.hms.harvard.edu/

Genes (26):
- CIRBP (cold inducible RNA binding protein)
- JPH4 (junctophilin 4)
- MRPL47 (mitochondrial ribosomal protein L47)
- MRM3 (mitochondrial rRNA methyltransferase 3)
- PDGFB (platelet derived growth factor subunit B)
- ZNF274 (zinc finger protein 274)
- MRPL42 (mitochondrial ribosomal protein L42)
- MRPL39 (mitochondrial ribosomal protein L39)
- MRPL10 (mitochondrial ribosomal protein L10)
- GNRH1 (gonadotropin releasing hormone 1)
- MRPL41 (mitochondrial ribosomal protein L41)
- MRPL37 (mitochondrial ribosomal protein L37)
- MRPL35 (mitochondrial ribosomal protein L35)
- MRPL4 (mitochondrial ribosomal protein L4)
- RBMX (RNA binding motif protein X-linked)
- MRPL12 (mitochondrial ribosomal protein L12)
- HNRNPDL (heterogeneous nuclear ribonucleoprotein D like)
- DDX28 (DEAD-box helicase 28)
- MCAT (malonyl-CoA-acyl carrier protein transacylase)
- RBM42 (RNA binding motif protein 42)
- ZC3H3 (zinc finger CCCH-type containing 3)
- MRPL28 (mitochondrial ribosomal protein L28)
- HNRNPA1 (heterogeneous nuclear ribonucleoprotein A1)
- MRPL50 (mitochondrial ribosomal protein L50)
- PHF19 (PHD finger protein 19)
- MRPS30 (mitochondrial ribosomal protein S30)
